# i-smad binding

Organism: Homo sapiens
Source: Harmonizome dataset GO Molecular Function Annotations 2015
Set type: molecular function

Interacting selectively and non-covalently with an inhibitory SMAD signaling protein. (Gene Ontology, GO_0070411)

Genes (11):
CTNNB1, SMAD7, AXIN2, SMAD1, SMAD2, TGFBR1, TGFB1I1, SMAD4, SMURF1, AXIN1, SMAD6

Link: http://amigo.geneontology.org/amigo/term/GO:0070411
